# abnormal auditory brainstem response

Organism: Rattus norvegicus
Source: Rat Genome Database, Mammalian Phenotype annotations

anomaly in the electrical activity generated in the ascending auditory system in response to short tone bursts; may be used to evaluate sensorineural hearing function; measurements may include the amplitude (the number of neurons firing), latency (the speed of transmission), interpeak latency (the time between peaks), interaural latency (the difference in wave V latency between ears) and threshold

Genes whose perturbation gives this phenotype (3):
- Myo7a (myosin VIIA): PMID:15965244
- Cntnap2 (contactin associated protein 2): PMID:30126973
- Shank2 (SH3 and multiple ankyrin repeat domains 2): PMID:29970986

Further genes annotated to more specific terms (1):
Kcnq1

Identifier: MP:0004738
Synonyms: abnormal ABRs; abnormal BAEP(s); abnormal brainstem auditory brainstem response(s); abnormal brainstem auditory evoked potential; abnormal brainstem evoked responses
Parent terms: is a abnormal hearing electrophysiology
Child terms with annotated genes: increased or absent threshold for auditory brainstem response (1)
